Organism: Homo sapiens
Source: ChEA3 tissue library, brain
Content: genes co-expressed with the factor in samples of this tissue

Co-expressed genes (300):
NDFIP1P1, RP11-18O15.1, CTB-88F18.2, RP11-831F12.4, LRIT2, CBLC, TBC1D28, ZNF641, RP11-348M3.2, TTC17, LPP, XG, RPL7P46, ATP4B, CCDC14, RP11-108K14.8, LYPD6, GPR87, AP004289.2, CIMAP2, GRPR, RINT1, PIP5K1B, MMRN2, ZFX,
ATP5MC1P5, ARID5B, RP11-241F15.10, PPIAP30, SLC12A3, ABCC6P2, TUBBP10, TOR1AIP1, POLHP1, HERC4, RP11-33B1.1, AC005189.6, RP11-579O24.1, MRPL57P3, KLK4, SRSF6, CNOT7P2, CH17-39B16.1, AC009237.8, SF3B1, RP1-149A16.16, THOC2, UEVLD, RBM7, RP11-51L5.7,
GNRH1, SEPTIN11, RP3-408N23.4, RP11-307A17.2, SFPQ, RBM20, PAPSS1, ANKRD10, VNN1, CTD-2561J22.2, POF1B, RP11-758G22.2, TCEA1P3, ENAH, ZNF486, ZNF451, ETV7, CARD8, ARPC5, CYP2R1, ZNF286A, CTXN2, SLX4IP, NUP43, ANKRA2,
C6orf62, CTCFL, USP26, RP11-401L13.4, CYP7A1, TLR3, EFCAB3, MYOM3, TTF2, PABPC1L, ALG11, AP4B1, SCML2, RP1-303A1.1, SPDYE21, DCAF13, HTN3, ZNF271P, CTD-2554C21.2, COPS2, RP11-155G14.1, AC109631.1, POU5F2, RAB11A, GNA14,
HTN1, CLK3, CBX5, POLE3, CRLS1, FANCD2, NOTO, WSB1, AKAP13, DELEC1, LAX1, ACSM2A, SAR1A, DCLRE1C, LMO7DN, RP3-468K18.7, GUSB, ZGRF1, PCMTD1, TAS2R18P, GTF2B, C1orf56, KRT17P5, SLC37A2, FAAP24,
ARID2, OCLN, GUSBP2, TLK1, CHP1, UTS2B, SLFN12L, CSNK1A1, RP11-117N2.2, ADH5, NPVF, SNW1, PLA2G4D, NDUFB4P2, PARP15, ZNF518A, MCTP2, ZNF850, CDC23, HAUS6P3, SDR42E1, RP11-484L7.2, RP11-5A11.1, EYS, LYL1,
NUMB, RP1-76C18.1, ARGFXP2, FANCD2P2, HTRA4, TGIF1, PPP4R3A, SLC14A2, SPDYE2, TPH2, AP002962.1, INTS6, SMC3, FNIP1, APOL4, AGAP7P, GS1-124K5.2, STAG3L4, SERAC1, CCT6A3P, MAGED2, UBA52P6, NAIP, NIBAN3, CCDC121,
EML4, THUMPD1, ANKLE1, LMNTD1, ZNF716, ZNF8, RP11-203I2.2, IDH1, RPL21P8, DMBT1L1, RINL, RP11-320P11.1, FANCL, ARHGEF39, GSG1, CTC-232P5.4, FYB2, FDFT1, GBP5, RP11-460G11.2, ZIM2, C1QTNF6, LINC02898, EIF4EBP2, NXNL2,
PGCKA1, SLC71A1, LDHAL6CP, VAX1, GPS2P1, PRDX2P4, TEX35, MKI67P1, SIGLEC10, HTR1DP1, CA5B, MAPK6P3, CHD9, NDUFB4P11, ELMOD3, NAA15, BTF3L4P2, AC243687.1, CRX, HELLS, GNAT1, TEAD1, CASP3, SOS1, CAPZA1,
PMM2, ARMH1, ZBP1, OTX2, RHEX, CBR4, AKR1B15, SNRPGP10, ADH5P4, RP11-16E23.4, UBE2F-SCLY, ZFHX4, CFAP69, TUBA1A, ANKRD20A19P, E2F8, CFAP107, SLCO4C1, CHMP1B2P, GCSAML, RP11-98J23.2, SEC14L6, ZNF587, LCOR, NREP,
WNK3, SYNE2, TBC1D24, ADH4, ZNF93, MRPL42, HSPBAP1, RP11-91P24.1, DDX21, NUP98, RP4-635E18.9, REV3L, SCART1, ZNF763, RFX3, AC016712.1, RP11-212D19.4, SOX4, POTEC, ZCCHC9, G3BP1, RDH16, SUCLG2P4, C4orf36, GAL3ST4,
MCOLN2, N4BP2L2, EIF4E, ZNF284, DDX5, RANBP17, SPATA32, NBPF10, ZNF117, TIA1, GMPS, PRKRA, RP11-723O4.6, CORO1C, RIMKLB, NRL, POMK, PLEKHH2, KLHL28, POLQ, PMPCB, TECRL, MUC15, IAH1, TPT1P11

Transcription factor: ZKSCAN7 (zinc finger with KRAB and SCAN domains 7)
